Gene set: Retina Spots MP:0012671
Species: Mus musculus
Database: Enrichr library MGI Mammalian Phenotype Level 4 2024
Set type: genes associated with a phenotype
Resource: http://www.informatics.jax.org/

Genes (17):
- Ap1g1 (adaptor protein complex AP-1, gamma 1 subunit)
- Cacna1f (calcium channel, voltage-dependent, alpha 1F subunit)
- Crb1 (crumbs family member 1, photoreceptor morphogenesis associated)
- Crx (cone-rod homeobox)
- Ctnna1 (catenin alpha 1)
- Grk1 (G protein-coupled receptor kinase 1)
- Gucy2d (guanylate cyclase 2d)
- Lama1 (laminin, alpha 1)
- Mfrp (membrane frizzled-related protein)
- Pde6a (phosphodiesterase 6A, cGMP-specific, rod, alpha)
- Prph2 (peripherin 2)
- Rpe65 (retinal pigment epithelium 65)
- Rpgrip1 (retinitis pigmentosa GTPase regulator interacting protein 1)
- Slc4a5 (solute carrier family 4, sodium bicarbonate cotransporter, member 5)
- Tmem98 (transmembrane protein 98)
- Trpm1 (transient receptor potential cation channel, subfamily M, member 1)
- Tulp1 (TUB like protein 1)
